Organism: Homo sapiens
Source: Enrichr library ARCHS4 IDG Coexp
Set type: genes whose expression correlates most with the named gene across public RNA-seq samples
Resource: http://amp.pharm.mssm.edu/archs4

Genes (299):
ABCA7, AC018755.18, AC138035.3, ACAA1, ACSL1, ADAM8, ADGRE1, ADGRE2, ADGRE3, ADGRE5, ADGRG3, AKNA, AKR1C4, ALOX5, ALPL, AMBP, AMPD2, ANKRD13D, AP5B1, APBB1IP, APOBEC3A, AQP9, ARAP1, ARHGAP25, ARHGAP27,
ARHGAP30, ARHGAP4, ARHGAP45, ARHGAP9, ARHGEF1, ARRB2, ASGR2, ATG16L2, B3GNT8, BCL3, BCL6, BST1, C10orf105, C11orf21, C19orf38, C1RL, C5AR1, CCDC88B, CCR3, CD1D, CD300A, CD300LB, CDA, CDC42SE1, CEACAM3,
CEACAM4, CEBPD, CFP, CHST15, CIDEB, CLEC4D, CLEC7A, CORO1A, COTL1, CPPED1, CSF2RB, CSF3R, CSK, CTDSP1, CTSS, CXCR1, CXCR2, CYBA, CYBC1, CYP2A6, CYP4F3, CYTH4, DEF6, DENND3, DHX34,
DOK3, DPEP2, DYSF, EFHD2, EVI2B, F7, FAM157A, FCGR3A, FCGR3B, FES, FFAR2, FGD3, FGR, FKBP8, FLOT2, FMNL1, FOLR3, FPR1, FPR2, FRAT1, FRAT2, FTCD, GCA, GCGR, GLT1D1,
GLYCTK, GMIP, GNAI2, GPBAR1, GPSM3, GRK2, GRK6, GSDMD, HAAO, HAL, HCG27, HCK, HCLS1, HK3, HLA-A, HLA-B, HLA-C, HLA-E, HPN, HRH2, ICAM3, IFITM2, IL17RA, IL1R2, IL6R,
IMPDH1, ITGAM, ITGAX, ITGB2, ITIH1, ITM2B, JAK3, JAML, KDM6B, LAPTM5, LCP1, LFNG, LGALS9, LILRA1, LILRA2, LILRA5, LILRA6, LILRB2, LILRB3, LIMD2, LITAF, LLNLF-173C4.2, LRCH4, LRG1, LRP10,
LRRC25, LSP1, LST1, LYN, MAP3K11, MAP3K3, MBD6, MBOAT7, MED25, MEFV, MMP25, MNDA, MOB3A, MSRB1, MST1, MXD1, MYD88, MYO1F, NADK, NBEAL2, NCF1, NCF1B, NCF1C, NCF2, NCF4,
NFAM1, NLRC4, NLRP12, NLRP6, NOD2, NTNG2, OGFR, OR52K3P, OSCAR, P2RY13, PADI4, PARP10, PARVG, PGGHG, PGLYRP1, PHC2, PHOSPHO1, PIK3CD, PILRA, PLBD1, PLCB2, PLEKHO2, PPM1M, PPP1R18, PREX1,
PRKCD, PRKD2, PRMT2IP, PROC, PROK2, PSD4, PSTPIP1, PTAFR, PTK2B, PTPN6, PXN, PYGL, R3HDM4, RAB24, RAB43, RAC2, RARA, RASGRP2, RASGRP4, RASSF2, RGS14, RGS19, RHOG, RIN3, RIPOR2,
RNASET2, RNF149, RNF166, RNPEPL1, RP11-206L10.2, RP11-34P13.15, RP11-34P13.16, RP4-669L17.8, RPS6KA1, RXRA, S100A12, S100A8, S100A9, S1PR4, SAP25, SBNO2, SECTM1, SELL, SELPLG, SH3BP1, SH3BP2, SHKBP1, SIGLEC10, SIGLEC14, SIGLEC5,
SIGLEC9, SIPA1, SIRPB1, SIRPB2, SLC11A1, SLC12A9, SLC22A7, SLC45A4, SLC46A2, SMAP2, SNAI3, SPI1, STAT6, STK40, STXBP2, TBC1D10C, TCIRG1, TFEB, TGFB1, THEMIS2, TLR1, TLR2, TLR6, TLR8, TMEM71,
TMEM86B, TNFRSF10C, TNFRSF14, TNFRSF1A, TNFRSF1B, TRAPPC14, TREM1, TREML3P, TYK2, TYMP, TYROBP, UNC13D, VASP, VNN2, VSIR, WAS, WDTC1, WIPF1, XPO6, YPEL3, ZBTB7B, ZDHHC18, ZNF467, ZYX

Set: OXER1 IDG GPCR ARCHS4 coexpression
